Disease: Klippel-Feil syndrome 4
Species: Rattus norvegicus
Database: Alliance of Genome Resources disease annotations
Description: A Klippel-Feil syndrome that has material basis in homozygous mutation in the MYO18B gene on chromosome 22q12.
Identifier: DOID:0080592
Synonyms: KFS4; Klippel-Feil anomaly-myopathy-facial dysmorphism syndrome; Klippel-Feil syndrome 4, autosomal recessive, with myopathy and facial dysmorphism; Klippel-Feil syndrome 4, autosomal recessive, with nemaline myopathy and facial dysmorphism; MYO18B-related condition; MYO18B-RELATED DISORDERS
Parent terms: is a autosomal recessive disease; is a Klippel-Feil syndrome; is a nemaline myopathy; is a Craniofacial Abnormalities
Evidence codes: IEA electronic annotation

Associated genes (1):
- Myo18b (myosin XVIIIb): implicated via orthology, IEA based on MYO18B (Hsa)
